Ctbp2 (C-terminal binding protein 2)
Mus musculus, ChIP-Atlas target genes

Method: ChIP-seq peaks within 1 kb of the transcription start site, averaged over public experiments; at most 1,000 genes are listed

Genes ranked by mean peak score (1000):
Brpf1, Setd1a, Sfswap, Gm4925, Arl1, Rad51ap1, Ferry3, Harbi1, Atg13, Cmss1, Fbxo8, Cep44, Nabp1, Zfat, Smarce1, Mphosph9, Mtrfr, Snrnp35, Pde12, Srsf7, Timm22, Hsp90aa1, Telo2, Dnaja1, P4ha1,
Insig1, Rpl22l1, Hhex, Calm1, Nhlrc2, Dclre1a, Fth1, Jak1, Urgcp, Slc25a3, Ppp1r37, Pdia3, Catsper2, Prdx1, Taf4, Dnajb9, Polr2a, Dnajb1, Vcl, Sptan1, Adpgk, Cpeb2, Mat2a, Jund, Ppia,
Txndc11, Klf7, H3c15, H3c14, H2ac19, H2ac18, Acap2, Utp14b, Acsl3, Slc20a1, Fasn, Fdx1, Hspa5, Arl15, Pdlim5, Nfkbiz, Calr, Arrdc2, H3f3b, Fus, Ep400, Mafb, Commd7, Gbe1, Tmem176b,
Tmem176a, Peli1, Pnrc1, Ifrd1, Actb, H4c3, Srsf2, Mfsd11, Btg2, Rnpc3, Tob1, Hnrnpab, H2-K1, Mtarc2, Eif4g2, Tnrc6c, Zfand5, Man1a, Nucleolin, Ndel1, Dgat2, Topors, Tzmp1, Igfbp4, Whamm,
Fam53a, Taf4b, Chrac1, Degs1, Wbp4, Elf1, Smim10l1, Rps20, Zfp963, Zfp866, Ttc7, Susd6, Bsg, Arid5a, Dnajc1, Herpud1, Kpna4, Tiparp, Rrbp1, Sephs2, Sde2, Klhl21, Gtf2b, Cd164, Rnf14,
Phlda1, Rps12, Agpat2, Txn1, Eef1a1, Hspa8, Slc25a30, Cpt2, Cox5a, Cebpd, Gch1, Rpl3, Clk4, BC049762, Vamp1, Ing1, Tubb4b, Trp53inp1, Sec61a2, Rpl36al, Mgat2, Rdh14, Hacd2, Coq10b, Wipi2,
Impdh2, Pkd1, Paip2b, Klf2, Fh1, Znfx1, Serinc3, Herc2, Sf3b1, Pole4, Napepld, Lcmt2, Mapda, Mob1b, Ern1, Aplp2, Alas1, Tmx4, Sub1, Raf1, Pcf11, Btg1, Jpt1, Dynll1, Tra2b,
Tmed5, Haus1, Ccdc18, Atp5f1a, Mmd, Ddit4, Slc16a1, Ctsl, Nfe2l2, Ints6, Proser1, Nhlrc3, Sned1, Mertk, Ints8, Gadd45g, Acly, Abcd3, Ywhag, Rbm33, Glul, Sfpq, Ppp3cb, Armc8, Ptp4a1,
Slc66a1, Slc72a1, Akr7a5, Slc5a6, Sft2d3, Lrrc28, Homer1, Atraid, H3f3a, BC005537, Chka, Aacs, Rab6a, Plk2, Pcna, Klf6, Zfp119a, E4f1, Myo6, Zranb1, Serp1, Raph1, Pcyox1, Litaf, Hnrnpa2b1,
Eif2a, Cbx3, Csrnp2, Map2k4, Zfp119b, Oxsm, Ngly1, Paip2, Trpm7, Glcci1, Rtn3, Hnrnph1, Sod2, Ddhd2, Atxn7l3b, Tpt1, Uspl1, Gars1, Gadd45a, Notch2, H4c4, Zbtb35, Gpx1, Simc1, P4hb,
Rps8, Als2, Acer2, Rmi1, Hnrnpk, Hjurp, A730008H23Rik, Sod1, Pik3r1, Selenot, Actn4, Acsl1, Crot, Cdc42, Cd81, Bcl2l13, Slc18a1, Edem3, Atp6v1b2, Frmd6, Sorbs1, Ss18, Errfi1, Pofut2, Phyh,
Ranbp2, Zfp619, Gjb2, Dennd6a, Zyg11b, Slc9a1, Rfk, Mob1a, Map3k2, Itpr2, Trim28, Rnd1, Faf1, Acat1, Mtmr10, Ldha, Txnl1, Zfp36l2, Dennd6b, Ciart, Slc26a2, Slbp, Sap18b, Sap18, Adprh,
Sptssa, Eif3j2, Eif3j1, Tec, Rhob, Gtf2a1, Ppp1r3c, Swap70, Rc3h1, Klhl24, Ell2, Casc3, Eif1, Acer3, Ube2g1, Stat3, Sgf29, Pms1, Ormdl1, Cul5, Amotl2, Zc3h6, Adk, Rsrp1, Gls,
Zswim6, Atp1a1, Ctnnb1, Setd5, Mtfr1, Il6st, Tsg101, Tmem64, Pik3c2a, Gapvd1, Cat, Focad, Ttc32, Stk17b, Ripk2, Pnp, Dynll2, Cdan1, Nfkbia, Iffo2, Top2b, Serpinb6a, Ripk1, Lactb2, Gsto1,
Gapdh, Chchd2, Ptpn2, Paqr7, Ninj1, Med21, Btaf1, Shld2, Notch1, Glud1, Cmtr1, Clic4, Ywhaq, Tfrc, Rnaset2b, Rnaset2a, H2bc21, H2ac21, H2ac20, Sdhaf1, Mettl25, Marchf3, Dnajb6, Ccdc59, Map2k2,
Bclaf1, Tyw3, Tmem175, Ostf1, Nmrk1, Gak, Cryz, Rab5b, Nrbp1, Uvrag, Taf15, Scarb2, Nxf1, Slc27a2, Apc, Rpl14, Atp11b, Slc5a3, Rhot1, Prodh, Mrps6, Arl6ip1, Ddx5, Cep95, Lgr4,
Klhl9, Nfyc, Idh3a, Grina, Rplp0, Rpl13, Phospho2, Otud1, Nck1, Gorasp2, Ddx3x, Cfap210, Atp2b1, Rrn3, Hmgcr, Avl9, Wsb1, Nfat5, Timm9, Puf60, Epc1, 2700049A03Rik, Uri1, Fads2, Ccdc88a,
Afg2a, Nudt6, Nrdc, Tsc22d2, Top1, Srsf5, Matr3, Hykk, Fam53c, Ufl1, Mon2, Eapp, Cdc34, Atad2b, Nufip2, Zmym5, Zfp1, Trap1, Raly, P3h1, Cebpa, Camsap2, AU022252, Tut7, Rufy1,
Hlcs, Cirbp, Tmem123, Rpl15, Nkiras1, Atosa, Smc6, Ndfip1, Gpt2, Gen1, Acadm, Zfp959, Zfp438, Osbpl8, Angel2, Serpine2, Rbm38, Fam20c, Ulk2, Twf1, Serf2, H2bc6, H1f4, Gnmt, Drc8,
Tmpo, Rb1cc1, Nasp, Kif1b, Ibtk, Fubp1, Dnajb4, Tnrc6a, Map2k1, H2-Q10, Eif4h, Arhgap29, Oaz1, Arl4d, Taf13, Nrf1, Lcorl, Fzd5, Ccnl2, Ccdc62, Ythdf3, H13, Fam135a, Selenos, Mcl1,
Zfp212, Slc25a46, Rrm2b, Hspa4, Hnrnpdl, Enoph1, Uqcrfs1, Lta4h, Kctd12, Itch, Ints13, Fgfr1op2, Fbxo30, Zfp869, Epha2, Atl2, Ppp1r2, Lap3, B2m, Slc6a6, Skp1, Rmdn1, H3c7, H2bc9, Rnpep,
Ugdh, Rpl23, Noct, H4c8, Tigd2, Pttg1ip, H2ax, Eif3a, Brd3, Arf6, Tmem106b, Srp9, Spg11, Serinc1, Napa, Arf4, Ypel5, Rplp1, Psmc6, Khdc4, Cyfip1, Ulk1, Pdlim7, Nbn, Hint1,
Tex2, Pstk, Immt, Cycs, Csnk2a1, Aldh2, Rgl1, Ermp1, Arpc5, Amacr, Ifngr1, Bltp3b, Pxdc1, Npm1, Arih1, Tbc1d10a, Llgl2, Fkbp1a, Rab22a, Ptges3, Nfu1, Mtch2, Lrrc8a, Sgk1, Rps10,
Pgls, Atox1, Ascc1, Ankrd11, Anapc16, Tjp1, Pfn1, Narf, Gng12, Rcn2, Mgll, Id2, Ahctf1, Zfp518a, Stxbp3, Stard7, Slc40a1, Mmadhc, Hmgb2, H3c13, H2bc18, Eloa, Cry2, Cd302, Mrps35,
Cited2, Cfap97, Calu, Acadl, Rsph3a, Ppp2r3a, Pbx3, Eci1, Zzz3, Dusp28, Tsnax, Srp19, Srd5a3, Sil1, Sdc4, Hbegf, Edem1, Atp2a2, Ankrd13c, Ubc, Atf4, Tmem126b, Fbrsl1, Cdk12, C2cd2,
Tomm70a, Gstp1, Enpp1, Dpp8, H2-L, H2-D1, H1f2, Bnip3, Zfp638, Wdr89, Pskh1, Pomp, P2rx4, Trmo, Ska3, Raver1, Ppp3r1, Mrpl57, Ivns1abp, Bzw1, Tiprl, Tax1bp1, Mfn1, Ehhadh, Rars2,
Orc3, Hsp90ab1, Abhd3, Taf12, Hnrnpm, Ankrd17, Abcb4, Kif5b, Fam76a, Zfand1, Tmem126a, Optn, Srek1, Pxmp4, Irf8, H3c6, Ddx17, Zfp36, Uhrf2, Tsn, Tbc1d13, Oat, Myl12b, Ccng2, Thrap3,
Rnf19a, Pnpla8, Phaf1, Ttc41, Selenoi, Rnf34, Ndrg3, Hsp90b1, Glg1, Cep85l, Zfp654, Vdac3, Klf10, Cggbp1, Slc4a4, Pradc1, Mrpl15, Diaph1, Cct7, Tbca, Sgpl1, Ncoa4, Ccnl1, Wdr3, Uqcrc1,
Trp53inp2, Kif11, Ahsa2, Usp15, Tmem183a, Psmc3, Por, Gnb1l, Atp5mc3, Reep3, Pikfyve, Lactb, L2hgdh, Idh1, Dmac2l, Arid4a, Add3, Ppp2r5e, Dph6, Snrpd3, Pex2, Naa16, Isoc2a, Herc3, Gucd1,
Tmed10, Rps15, Larp4, Bcar3, Zbtb9, Xbp1, Tusc1, Slc15a4, Rogdi, Polk, Cert1, Ubn2, Ppp2r2a, Ndst2, Mpc1, Ivd, Dusp11, Drg1, Syne2, Rnf103, Ppp1r15a, Plekha4, Mavs, Irs2, Ipp,
Dusp1, Tcte3, Spryd7, Slc38a2, Seh1l, Ier5, Dynlt2a2, Ermardl1, Dynlt2a3, Dcp1b, Zcchc7, Tgfbr1, Rras2, Resf1, Ppif, Pan3, Memo1, Hdac1, Atp1b1, Smoc1, Gfpt1, Fam204a, Adam10, Wwc2, Sri,
Rpl32, Fnbp1, Rbm39, Pdcd6ip, Coq8a, Nfyb, Dbi, Capn7, 3110009E18Rik, Zfp706, Xylb, Lypla1, Junb, Dtwd2, Daam1, Bag3, Tom1, Sesn2, Sertad2, Man2b1, Esyt2, Smg5, Slc25a5, Saysd1, Sacm1l,
Ptdss1, Ptbp1, Mterf3, H4f16, Fam107b, Ets2, Arl8b, Xpo6, Tmem42, Rnf10, Prpf38b, Plag1, Gde1, Fkbp3, Cct8, Aff1, Zfp623, Zdhhc14, Ubxn4, Foxo1, Farp2, Crem, Bcl10, Alg1, Zc3h15,
Stk11, Sqstm1, Sc5d, Orc4, Mbd5, Glo1, Vezt, Rps3a1, Lonp2, Fgd6, Clcn4, Vdac2, Rsbn1l, Rlf, Qsox1, Phykpl, Pcyt2, Oga, Med13, Kdm3a, Coq9, Ciapin1, Atp13a1, Arcn1, Akap13,
Aco1, Zfp800, Zfp568, Ubxn8, Smurf2, Rpl41, Manf, Gpr19, Foxo3, Cnn3, Trnau1ap, Sltm, Prdx6, Plaa, Phactr4, Nedd1, Zfp871, Tnpo1, Hsph1, Denr, Cpm, Cgnl1, Asph, Trmt10a, Tpmt,
Rxylt1, Pyurf, Paxip1, Mttp, Kdm1b, Cdkn2aip, Pink1, Pdss2, Nectin1, H4c14, Egr1, Apob, Zbtb8os, Tm2d1, Rbbp4, Arrdc3, Appl1, Tmem14c, Tbc1d8, Tasor, Taf1d, Sertad1, Grpel2, Dusp23, D2hgdh,
Cotl1, Bkgd, Tank, Stmn1, Rock2, Polg2, Fam227b, Endog, Dtwd1, Depdc7, Creb1, Ywhab, Slc25a42, Rasl11b, Hspe1, Hspd1, Efnb2, Ccn1, Smap1, Kmt5b, Flcn, Atp6v1e1, Tmem134, Slc25a32, Sigmar1,
Mpp7, Gfod1, Dcaf13, Cdk13, Arih2, Aip, Ube3a, Ube2s, Rps6, Rassf5, Ube2z, Srxn1, Rpl9, Ndufs3, Lias, Kbtbd4, Gabpb1, Dcaf12, Akap8l, Ube2g2, Ubb, Styxl1, Rab2a, Mdh2, AW549877,
Tomm34, Pcx, Decr1, Chd1l, Tpp2, Rhbdd1, Rab35, Pcif1, Necap1, Frg2f1, Foxj3, Camk2d, Ublcp1, Tmem131, Rnf24, Polr3d, Kansl2, Gmfb, Zgpat, Spr, Secisbp2l, Mical2, Lemd3, Arfrp1, Slc11a2,
Kdm5a, Ecpas, Son, Hps3, H4c11, Gart, Ccny, Snx14, Plcb1, Phtf1, Ncoa3, Myh10, Fbxl21, Csrp2, Uros, Taf5, Snrpa, Rps27l, Kin, Fos, Fech, Bccip, BC024978, Atp5f1c, Zmat1
